Factor: zip-2 (Transcription factor zip-2)
Species: Caenorhabditis elegans
Database: GTRD 18.06
Method: at least one ChIP-seq meta-cluster of the factor in the promoter, -1000 to +100 bp from the transcription start site

Bound genes (308):
21ur-12798, 21ur-13616, 21ur-13751, 21ur-3824, 21ur-3995, abce-1, B0361.13, bre-4, C03A3.8, C03A3.t1, C06A1.9, C06B3.6, C06B3.7, C08F8.10, C09G1.2, C16A3.11, C18A11.13, C18C4.17, C24H12.4, C25F9.13, C28G1.2, C28G1.8, C28G1.9, C28G1.t1, C30C11.14,
C34C12.2, C34C12.8, C42D4.18, C42D8.14, C42D8.t1, C45B11.2, C46C2.8, C47E12.2, C49G7.10, C49G7.12, C49G7.7, cap-2, cct-1, cct-8, CD4.14, CD4.17, CD4.18, CD4.19, cdc-48.1, cebp-1, ceh-38, cgp-1, cmtr-1, cox-5A, cox-6B,
crn-2, ctr-9, cyc-2.1, cyp-14A5, ddp-1, dld-1, dnsn-1, E02C12.8, E02H1.1, E03H4.8, E03H4.9, eef-1A.1, eef-1A.2, eelo-2, eif-3.C, eif-6, ekl-4, erfa-1, F02C12.3, F08G2.13, F08G2.5, F10A3.17, F13A7.11, F13A7.12, F17C11.21,
F17C11.24, F17E5.2, F26H11.4, F43C1.7, F44E5.4, F44E5.5, F47G6.t1, F48A11.4, F54B8.4, F54C9.12, F54C9.14, F54E7.10, F54E7.11, F56C3.t1, F56D2.5, F56F3.10, F56F3.11, F57A10.2, F59B1.8, fbxa-128, fbxa-3, fbxa-33, fbxa-34, fbxa-37, fbxa-49,
fbxa-50, fbxa-59, fbxa-60, fbxa-63, fbxa-69, fbxa-79, fbxa-82, fbxb-58, fbxb-85, fbxc-19, fbxc-58, gad-1, glp-4, gmps-1, gpap-1, gst-27, H08J11.11, H08J11.13, H08J11.t3, H08J11.t4, H08J11.t5, haf-3, hat-1, hex-3, his-37,
his-61, his-62, hsp-110, hsp-60, hsr-9, ifet-1, iff-2, ins-39, ints-4, irg-2, K01G5.10, K02C4.2, K02C4.8, K06H7.7, K07D4.2, K08F11.6, K08F11.7, K09C8.11, K09C8.t1, K09D9.1, K10C3.13, K10C3.5, K11H12.12, K11H12.13, K11H12.8,
K12H4.5, larp-1, lec-12, lin-54, LLC1.120, M02F4.12, M02F4.t1, M02F4.t2, M03C11.3, M163.12, M163.13, M163.15, malt-1, mig-5, mir-2214, mir-354, mir-5549, mog-4, mpc-2, mrp-2, mrpl-28, mrps-28, mtcu-2, nas-10, nduc-2,
nfx-1, nhr-232, nhr-58, nipi-3, ntl-11, pab-2, pars-1, pbs-2, pcn-1, pde-12, pdhk-2, pdtf-1, pgp-5, pgp-6, picd-1, pqn-39, pqn-51, puf-9, R01H5.2, R01H5.t1, R11.t1, R11.t2, R11.t3, R160.11, rad-50,
rfc-4, riok-3, rop-1, rpc-1, rpl-12, rpl-15, rpl-18A, rpl-19, rpl-3, rpl-35, rpl-7A, rpn-3, rps-12, rps-13, rps-19, rps-20, rps-27, rps-3A, sars-1, scc-2, sco-1, scpr-1, sec-15, serp-1.1, set-21,
ska-3, slfl-5, sls-2.8, spcs-3, spds-1, sqd-1, srpr-1.1, srw-86, srx-5, T02E1.9, T03F7.14, T03F7.8, T06C12.16, T12B5.9, T16G1.5, T18D3.t1, tac-1, tag-124, tasp-1, tba-2, tent-5, tim-1, ttc-7, ugt-24, ugt-26,
ugt-29, ugt-31, ugt-48, vig-1, vpat-1, vps-4, W02H3.t1, W03F8.4, W03G11.t1, W04D2.14, W04D2.7, W06B11.7, W06B11.9, W09C5.12, wip-1, wwp-1, Y105C5A.1268, Y105C5A.1272, Y17D7B.13, Y17D7B.2, Y17D7B.3, Y17G9B.5, Y22D7AL.10, Y24D9A.10, Y24D9A.9,
Y39A3A.4, Y39B6A.43, Y39E4B.10, Y39G10AR.16, Y43F8C.22, Y45G5AM.3, Y46G5A.18, Y53F4B.14, Y53F4B.47, Y53F4B.48, Y53F4B.58, Y54E2A.4, Y55F3AR.2, Y58A7A.3, Y58A7A.4, Y58A7A.5, Y59E1B.5, Y59E1B.t2, Y65B4BR.10, Y71H2AM.20, Y73E7A.1, Y75B8A.23, Y75B8A.49, Y82E9BL.12, Y87G2A.16,
Y94H6A.3, ZC47.8, zip-2, zip-9, ZK632.15, ZK994.7, ZK994.t2, znf-598
